alcohol dehydrogenase activity, zinc-dependent (GO:0004024)
Homo sapiens, miEAA, GO Annotations indirect mature

microRNAs (108):
hsa-let-7a-3p, hsa-let-7a-5p, hsa-let-7b-3p, hsa-let-7b-5p, hsa-let-7c-5p, hsa-let-7d-5p, hsa-let-7e-5p, hsa-let-7f-1-3p, hsa-let-7f-5p, hsa-let-7g-5p, hsa-let-7i-5p, hsa-miR-106b-5p, hsa-miR-1227-3p, hsa-miR-1247-3p, hsa-miR-1265, hsa-miR-1277-5p, hsa-miR-1286, hsa-miR-132-3p, hsa-miR-143-3p, hsa-miR-143-5p, hsa-miR-155-5p, hsa-miR-190a-3p, hsa-miR-218-5p, hsa-miR-223-5p, hsa-miR-297,
hsa-miR-300, hsa-miR-3149, hsa-miR-3160-3p, hsa-miR-3189-5p, hsa-miR-335-5p, hsa-miR-34b-3p, hsa-miR-3613-3p, hsa-miR-3665, hsa-miR-371a-5p, hsa-miR-371b-5p, hsa-miR-372-5p, hsa-miR-373-5p, hsa-miR-376c-3p, hsa-miR-377-5p, hsa-miR-381-3p, hsa-miR-3924, hsa-miR-3927-3p, hsa-miR-3944-5p, hsa-miR-4252, hsa-miR-4269, hsa-miR-4280, hsa-miR-4282, hsa-miR-4451, hsa-miR-4458, hsa-miR-4464,
hsa-miR-4487, hsa-miR-4500, hsa-miR-455-3p, hsa-miR-4635, hsa-miR-4666a-3p, hsa-miR-4666a-5p, hsa-miR-4668-5p, hsa-miR-4705, hsa-miR-4709-3p, hsa-miR-4715-3p, hsa-miR-4722-5p, hsa-miR-4748, hsa-miR-4758-3p, hsa-miR-4764-5p, hsa-miR-4770, hsa-miR-4777-5p, hsa-miR-5011-5p, hsa-miR-5087, hsa-miR-511-3p, hsa-miR-518d-5p, hsa-miR-518e-5p, hsa-miR-518f-5p, hsa-miR-5197-5p, hsa-miR-519a-5p, hsa-miR-519b-5p,
hsa-miR-519c-5p, hsa-miR-520c-5p, hsa-miR-520g-5p, hsa-miR-522-5p, hsa-miR-523-5p, hsa-miR-526a-5p, hsa-miR-548u, hsa-miR-549a-3p, hsa-miR-558, hsa-miR-5580-3p, hsa-miR-5582-5p, hsa-miR-5589-3p, hsa-miR-567, hsa-miR-568, hsa-miR-5699-5p, hsa-miR-6086, hsa-miR-6088, hsa-miR-616-5p, hsa-miR-6499-3p, hsa-miR-6510-3p, hsa-miR-6516-5p, hsa-miR-657, hsa-miR-6715b-5p, hsa-miR-6799-5p, hsa-miR-6831-5p,
hsa-miR-6841-5p, hsa-miR-6872-3p, hsa-miR-7161-5p, hsa-miR-8068, hsa-miR-8087, hsa-miR-873-5p, hsa-miR-98-3p, hsa-miR-98-5p
